interventricular septum cardiac muscle
Mus musculus, Alliance of Genome Resources curated wild-type expression

Identifier: EMAPA:17335
Parent terms: part of interventricular septum; part of ventricle cardiac muscle
Aspect: anatomical structure

Genes expressed here (17):
- Col13a1 (collagen, type XIII, alpha 1): (TS20, RNA in situ) PMID:18481090
- Echs1 (enoyl Coenzyme A hydratase, short chain, 1, mitochondrial): (TS19, immunohistochemistry) PMID:38235330
- Gja5 (gap junction protein, alpha 5): (TS19, immunohistochemistry) PMID:38235330
- Hcn4 (hyperpolarization-activated, cyclic nucleotide-gated K+ 4): (TS19, immunohistochemistry) PMID:38235330
- Irx5 (Iroquois homeobox 5): (TS20, RNA in situ) PMID:10926765
- Kcne1 (potassium voltage-gated channel, Isk-related subfamily, member 1): (TS20, RNA in situ) PMID:11557234
- Lgr4 (leucine-rich repeat-containing G protein-coupled receptor 4): (TS21, RNA in situ) PMID:29859889
- Mkln1 (muskelin 1, intracellular mediator containing kelch motifs): (TS20, immunohistochemistry) PMID:21586270; (TS19, immunohistochemistry) PMID:21586270
- Naca (nascent polypeptide-associated complex alpha polypeptide): (TS20, RNA in situ) PMID:21071677
- Nppa (natriuretic peptide type A): (TS19, immunohistochemistry) PMID:38235330
- Npr1 (natriuretic peptide receptor 1): (TS19, immunohistochemistry) PMID:38235330
- Pdha1 (pyruvate dehydrogenase E1 alpha 1): (TS19, immunohistochemistry) PMID:38235330
- Pdha2 (pyruvate dehydrogenase E1 alpha 2): (TS19, immunohistochemistry) PMID:38235330
- Sfrp1 (secreted frizzled-related protein 1): (TS20, RNA in situ) PMID:10640709; (TS20, immunohistochemistry) PMID:10640709
- Shroom3 (shroom family member 3): (TS20, knock-in reporter) PMID:32511952
- Tll1 (tolloid-like): (TS19, RNA in situ) PMID:10331975; (TS21, RNA in situ) PMID:10331975; 1 more
- Vcam1 (vascular cell adhesion molecule 1): (TS19, immunohistochemistry) PMID:7539357; (TS19, immunohistochemistry) PMID:7539359
